cops5
Homo sapiens, Harmonizome dataset GeneRIF Biological Term Annotations

COP9 signalosome subunit 5. The protein encoded by this gene is one of the eight subunits of COP9 signalosome, a highly conserved protein complex that functions as an important regulator in multiple signaling pathways. The structure and function of COP9 signalosome is similar to that of the 19S regulatory particle of 26S proteasome. COP9 signalosome has been shown to interact with SCF-type E3 ubiquitin ligases and act as a positive regulator of E3 ubiquitin ligases. This protein is reported to be involved in the degradation of cyclin-dependent kinase inhibitor CDKN1B/p27Kip1. It is also known to be an coactivator that increases the specificity of JUN/AP1 transcription factors. [provided by RefSeq, Jul 2008] (NCBI Entrez Gene Database, 10987)

Set type: biological term
Association: gene-biological term associations from literature-supported statements describing functions of genes
Measurement: association by literature curation

Genes (3):
APP, COPS5, RANBP9
